Organism: Rattus norvegicus
Source: Reactome, Enrichment Map gene sets
Note: members projected from human orthologs

Genes (58):
Acad9, Dmac1, Dmac2, Ecsit, Hscb, Hspa9, LOC120101567, Lyrm2, mt-Nd1, mt-Nd2, mt-Nd3, mt-Nd4, mt-Nd5, mt-Nd6, Ndufa10, Ndufa11, Ndufa12, Ndufa13, Ndufa2, Ndufa3-ps3, Ndufa5, Ndufa6, Ndufa8, Ndufa9, Ndufab1,
Ndufaf1, Ndufaf2, Ndufaf3, Ndufaf4, Ndufaf5, Ndufaf6, Ndufb1, Ndufb10, Ndufb11, Ndufb2, Ndufb3, Ndufb4l5, Ndufb5, Ndufb6, Ndufb7, Ndufb8, Ndufc1, Ndufc2, Ndufs1, Ndufs2, Ndufs3, Ndufs4, Ndufs5, Ndufs6, Ndufs7,
Ndufs8, Ndufv1, Ndufv2, Ndufv3, Nubpl, Timmdc1, Tmem126b, Tmem186

Pathway: Complex I biogenesis
Identifier: 10186581
